intracellular distribution of mitochondria
Sus scrofa, Gene Ontology annotations

Any process that establishes the spatial arrangement of mitochondria within the cell.

Identifier: GO:0048312
Synonyms: mitochondria positioning within cell; mitochondrion positioning within cell
Parent terms: is a mitochondrion distribution
Aspect: biological process
Evidence codes: IBA biological aspect of ancestor; IEA electronic annotation

Genes annotated directly (3):
- FGD4 (FYVE, RhoGEF and PH domain containing 4): involved in, IBA; IEA
- LRRK2 (leucine rich repeat kinase 2): involved in, IEA
- ARMC1 (armadillo repeat containing 1): involved in, IEA
